Aplastic Anemia
Homo sapiens, Harmonizome dataset DisGeNET Gene-Disease Associations

An anemia that is characterized by a deficiency of red blood cells, white blood cells and platelets produced by bone marrow. (Human Disease Ontology, DOID_12449)

Link: https://www.disgenet.org/browser/0/1/0/C0002874
Set type: disease
Association: gene-disease associations curated from genetic association studies
Measurement: genetic association by data aggregation from genome-wide association and other genetic association studies

Genes (226):
PAFAH1B1, BMP6, RAG2, CD59, SCLY, KLRK1, PALB2, REG1A, TPP1, SERPINB6, CD19, GSTT1, SLC26A4, CD3G, EGF, SELPLG, CBLIF, GYPB, CBLB, BTK, TINF2, CCL2, ID4, IL11, PRF1,
RPS19, HPGDS, CSF1R, MDM4, GSTM1, HOXB4, LGALS9, DKC1, ZFP36L1, DIPK1A, MSC, CXCR3, ALDH2, IL4, LNPEP, CYP2E1, FGF2, TP53, IL21, WT1, BMP4, TERF1, IL2, FANCD2, NFE2L2,
IL15, VEGFA, THBD, TFRC, FGF1, KTN1, RPL17-C18orf32, ITGA2B, S100A8, MYDGF, NOS2, CXCL10, EFL1, LEP, SH2B1, IL10, AR, IL23R, RPL17, STAT3, IL18, SPHK1, SLC25A37, STAT4, ECI2,
CCR6, PRTN3, ICAM1, F9, PDCD1, IL6, NQO1, CXCR4, CD274, BCORL1, ELANE, TBX21, NOP10, HLA-DQB1, IL3, CCL20, SF3B1, GDF11, SH2D1A, SELP, IL17A, CYP1A1, PIGA, FASLG, S100A9,
VDR, IGH, ASXL1, BGLAP, BRCA2, NFATC2, NHEJ1, TNFRSF8, ETV6, TFR2, IFNG, FAS, SRP72, IL17D, ACD, GSTK1, HAMP, TGFBI, GYPA, CDKN2D, CTLA4, EZH2, NLRP2, SERPINC1, CD164,
FOLH1, CAP1, IL1B, SMAD4, NHP2, CDKN2A, HOXA11, HLA-DRB1, DGKZ, SBDS, HLA-DQA1, GABPA, TERF2, IL27, KIT, TNFSF10, CD34, FANCG, TAL1, KIR3DL1, ITGB3, MPL, PTPN22, HFE, RPL5,
THPO, FOXP3, RBM45, HLA-A, CYP2D6, PMS1, MSN, CD70, APLF, TERT, FCGR3B, GPI, SPATA2, ANAPC2, BCL2, PTGDS, NBN, NRAS, GATA2, LEPR, PPARGC1B, CD55, RUNX1, KLRC4-KLRK1, CD40LG,
GYPE, HAVCR2, HLA-B, SORBS1, CSF2, CD247, NCAM1, SCT, SRP54, DNAJC21, UROD, BRD4, CCR2, QRSL1, CD27, KIR3DL2, PPARG, TCIRG1, HACD1, SNCA, TRAF1, GATA3, SLCO6A1, CD48, GEM,
FCGR3A, TNF, CYP2B6, GFI1, GATA1, SPARC, SMARCA1, TGFB1, HP, CA1, CXCL8, CEACAM8, GSTP1, IL23A, B2M, YWHAE, CSF3, TET2, KRT7, HES1, APC, TRB, FANCA, CSF3R, FLT1,
RASA3
